# extracellularly glycine-gated chloride channel activity

Organism: Homo sapiens
Source: miEAA, miRPathDB GO Molecular function mature

microRNAs (3):
hsa-miR-6818-5p hsa-miR-6867-5p hsa-miR-574-5p
